EBF3 (EBF transcription factor 3)
Homo sapiens, TransmiR v3, ChIP-seq

Level 1: binding at a predicted promoter (295):
hsa-mir-4700, hsa-mir-3151, hsa-mir-1184-1, hsa-mir-1469, hsa-mir-3652, hsa-mir-4751, hsa-mir-6808, hsa-mir-4648, hsa-mir-6745, hsa-mir-4672, hsa-mir-4774, hsa-mir-4289, hsa-mir-3922, hsa-mir-4531, hsa-mir-576, hsa-mir-4673, hsa-mir-4514, hsa-mir-12136, hsa-mir-7109, hsa-mir-98, hsa-mir-4285, hsa-mir-595, hsa-mir-7848, hsa-mir-4639, hsa-mir-1289-1,
hsa-mir-602, hsa-mir-6508, hsa-mir-3199-1, hsa-mir-1253, hsa-mir-607, hsa-mir-141, hsa-mir-129-2, hsa-mir-10401, hsa-mir-6782, hsa-mir-7852, hsa-mir-5688, hsa-mir-3648-1, hsa-mir-4261, hsa-mir-548h-2, hsa-mir-3130-1, hsa-mir-3170, hsa-mir-532, hsa-mir-6511a-1, hsa-mir-339, hsa-mir-7706, hsa-mir-1843, hsa-mir-4726, hsa-mir-3907, hsa-mir-616, hsa-mir-4644,
hsa-mir-660, hsa-mir-4505, hsa-mir-1180, hsa-mir-4683, hsa-mir-3679, hsa-mir-6794, hsa-mir-1228, hsa-mir-3975, hsa-mir-6762, hsa-mir-4322, hsa-mir-7152, hsa-mir-2278, hsa-mir-3621, hsa-mir-6515, hsa-mir-661, hsa-mir-6787, hsa-mir-24-1, hsa-mir-3183, hsa-mir-670, hsa-mir-3085, hsa-mir-4746, hsa-mir-7847, hsa-mir-6880, hsa-mir-3927, hsa-mir-4779,
hsa-mir-2355, hsa-mir-6756, hsa-mir-592, hsa-mir-4767, hsa-mir-3152, hsa-mir-3059, hsa-mir-6770-1, hsa-mir-200c, hsa-mir-3140, hsa-mir-12131, hsa-mir-4303, hsa-mir-1913, hsa-mir-4287, hsa-mir-6763, hsa-mir-23b, hsa-mir-6505, hsa-mir-4530, hsa-mir-1226, hsa-mir-558, hsa-mir-1200, hsa-mir-6841, hsa-mir-5571, hsa-mir-6724-3, hsa-mir-6777, hsa-mir-873,
hsa-mir-6728, hsa-mir-3155a, hsa-mir-362, hsa-mir-2861, hsa-mir-1273c, hsa-mir-3688-2, hsa-mir-548ai, hsa-mir-6874, hsa-mir-191, hsa-let-7e, hsa-mir-1245a, hsa-mir-99b, hsa-mir-8082, hsa-mir-4680, hsa-mir-6786, hsa-mir-125a, hsa-mir-23a, hsa-mir-25, hsa-mir-548aa-2, hsa-mir-7855, hsa-mir-6083, hsa-mir-4749, hsa-mir-500b, hsa-mir-5708, hsa-mir-99a,
hsa-mir-4466, hsa-mir-5703, hsa-mir-425, hsa-let-7a-1, hsa-mir-128-1, hsa-mir-4317, hsa-mir-548b, hsa-mir-5787, hsa-mir-6780a, hsa-mir-3670-3, hsa-mir-500a, hsa-mir-6529, hsa-mir-4723, hsa-mir-103a-1, hsa-mir-383, hsa-mir-1470, hsa-mir-4298, hsa-mir-492, hsa-mir-6716, hsa-mir-4443, hsa-mir-3714, hsa-mir-449c, hsa-mir-1296, hsa-mir-6829, hsa-mir-6736,
hsa-mir-5002, hsa-mir-1302-5, hsa-mir-188, hsa-mir-933, hsa-mir-4701, hsa-mir-5700, hsa-let-7a-3, hsa-mir-4739, hsa-mir-6516, hsa-mir-197, hsa-mir-330, hsa-mir-3667, hsa-mir-12135, hsa-mir-548e, hsa-mir-3188, hsa-mir-6499, hsa-mir-6799, hsa-mir-3664, hsa-mir-125b-2, hsa-mir-8084, hsa-mir-140, hsa-mir-8077, hsa-mir-6771, hsa-mir-4762, hsa-mir-8485,
hsa-let-7c, hsa-mir-548c, hsa-mir-501, hsa-mir-1302-7, hsa-mir-11181, hsa-mir-3918, hsa-mir-586, hsa-mir-10395, hsa-mir-6810, hsa-mir-4661, hsa-mir-3670-1, hsa-mir-4710, hsa-mir-4521, hsa-mir-7-3, hsa-let-7d, hsa-mir-4486, hsa-mir-603, hsa-mir-4729, hsa-mir-3137, hsa-mir-7704, hsa-mir-4444-1, hsa-mir-33b, hsa-mir-106b, hsa-mir-153-2, hsa-mir-7974,
hsa-mir-624, hsa-mir-3200, hsa-mir-887, hsa-mir-1276, hsa-mir-636, hsa-mir-21, hsa-mir-3190, hsa-let-7f-2, hsa-mir-664b, hsa-mir-582, hsa-mir-580, hsa-mir-8086, hsa-mir-4782, hsa-mir-1282, hsa-mir-27a, hsa-mir-4480, hsa-mir-6740, hsa-mir-4640, hsa-mir-486-1, hsa-mir-6081, hsa-mir-1278, hsa-mir-6845, hsa-mir-6894, hsa-mir-4803, hsa-mir-153-1,
hsa-mir-6746, hsa-mir-27b, hsa-mir-4759, hsa-mir-3180-1, hsa-mir-6719, hsa-mir-4716, hsa-mir-5706, hsa-mir-744, hsa-mir-3606, hsa-mir-4487, hsa-mir-3150a, hsa-mir-8059, hsa-mir-3661, hsa-mir-11400, hsa-mir-4492, hsa-mir-26b, hsa-mir-4785, hsa-mir-8075, hsa-mir-9899, hsa-mir-4316, hsa-mir-320b-1, hsa-mir-449b, hsa-mir-6770-3, hsa-mir-4763, hsa-mir-6724-1,
hsa-mir-3960, hsa-mir-548s, hsa-mir-548v, hsa-mir-6895, hsa-mir-6889, hsa-mir-3180-3, hsa-let-7f-1, hsa-mir-502, hsa-mir-7156, hsa-mir-10523, hsa-mir-9851, hsa-mir-4490, hsa-mir-22, hsa-mir-24-2, hsa-mir-3670-4, hsa-mir-1271, hsa-mir-5707, hsa-mir-5690, hsa-mir-640, hsa-mir-4794, hsa-mir-3942, hsa-mir-8073, hsa-mir-449a, hsa-mir-4736, hsa-mir-93,
hsa-mir-6766, hsa-mir-4775, hsa-mir-6800, hsa-mir-675, hsa-mir-4696, hsa-mir-3619, hsa-mir-3198-1, hsa-mir-219a-1, hsa-mir-4761, hsa-let-7b, hsa-mir-632, hsa-mir-6863, hsa-mir-551a, hsa-mir-6784, hsa-mir-4309, hsa-mir-1243, hsa-mir-4446, hsa-mir-876, hsa-mir-4734, hsa-mir-4420

Level 2: binding at a promoter supported by high-throughput data (98):
hsa-let-7g hsa-let-7i hsa-mir-103a-2 hsa-mir-1252 hsa-mir-1254-1 hsa-mir-1255b-2 hsa-mir-1266 hsa-mir-1268b hsa-mir-1289-2 hsa-mir-1294 hsa-mir-1302-4 hsa-mir-1303 hsa-mir-1343 hsa-mir-137 hsa-mir-1537 hsa-mir-1825 hsa-mir-1908 hsa-mir-1909 hsa-mir-199a-2 hsa-mir-214 hsa-mir-2277 hsa-mir-2682 hsa-mir-26a-2 hsa-mir-29b-2 hsa-mir-29c
hsa-mir-3115 hsa-mir-3126 hsa-mir-3192 hsa-mir-3199-2 hsa-mir-320a hsa-mir-340 hsa-mir-3654 hsa-mir-3657 hsa-mir-3909 hsa-mir-3919 hsa-mir-4296 hsa-mir-4297 hsa-mir-4315-1 hsa-mir-4315-2 hsa-mir-4326 hsa-mir-4422 hsa-mir-4434 hsa-mir-4438 hsa-mir-4449 hsa-mir-4452 hsa-mir-4467 hsa-mir-4485 hsa-mir-4517 hsa-mir-4523 hsa-mir-4641
hsa-mir-4670 hsa-mir-4677 hsa-mir-4735 hsa-mir-4748 hsa-mir-4781 hsa-mir-4786 hsa-mir-4797 hsa-mir-5088 hsa-mir-5090 hsa-mir-544b hsa-mir-548bb hsa-mir-553 hsa-mir-5582 hsa-mir-562 hsa-mir-564 hsa-mir-5695 hsa-mir-579 hsa-mir-617 hsa-mir-618 hsa-mir-623 hsa-mir-626 hsa-mir-628 hsa-mir-630 hsa-mir-638 hsa-mir-641
hsa-mir-648 hsa-mir-6732 hsa-mir-6737 hsa-mir-6739 hsa-mir-6741 hsa-mir-6780b hsa-mir-6785 hsa-mir-6790 hsa-mir-6793 hsa-mir-6823 hsa-mir-6824 hsa-mir-6825 hsa-mir-6827 hsa-mir-6831 hsa-mir-6852 hsa-mir-6853 hsa-mir-6882 hsa-mir-6885 hsa-mir-6886 hsa-mir-6888 hsa-mir-769 hsa-mir-7976 hsa-mir-922
